Disease: Coffin-Siris syndrome 12
Species: Danio rerio
Database: Alliance of Genome Resources disease annotations
Description: A Coffin-Siris syndrome characterized by global developmental delay with variably impaired intellectual development, speech and language delay, and behavioral abnormalities, such as autism or hyperactivity that has material basis in heterozygous mutation in the BICRA gene on chromosome 19q13.33.
Identifier: DOID:0112370
Synonyms: BICRA-RELATED CONDITION; CSS12
Parent terms: is a Coffin-Siris syndrome
Evidence codes: IEA electronic annotation

Associated genes (2):
- si:ch211-168d23.3 (si:ch211-168d23.3): implicated via orthology, IEA based on BICRA (Hsa)
- bicra (BRD4 interacting chromatin remodeling complex associated protein): implicated via orthology, IEA based on BICRA (Hsa)
